GO term: bombesin receptor signaling pathway
Species: Rattus norvegicus
Database: Gene Ontology annotations
Description: A G protein-coupled receptor signaling pathway initiated by a bombesin binding to its receptor, and ending with the regulation of a downstream cellular process, e.g. transcription.
Identifier: GO:0031989
Synonyms: bombesin receptor signalling pathway
Parent terms: is a G protein-coupled receptor signaling pathway
Aspect: biological process
Evidence codes: IEA electronic annotation

Genes annotated directly (3):
- Nmbr (neuromedin B receptor): involved in, IEA
- Grpr (gastrin releasing peptide receptor): involved in, IEA
- Brs3 (bombesin receptor subtype 3): involved in, IEA
